Dysphasia
Homo sapiens, Harmonizome dataset DisGeNET Gene-Disease Associations

Link: https://www.disgenet.org/browser/0/1/0/C0973461
Set type: disease
Association: gene-disease associations curated from genetic association studies
Measurement: genetic association by data aggregation from genome-wide association and other genetic association studies

Genes (63):
ACTB, ACTG1, ADAMTS2, ALG1, AMER1, ARVCF, ATP1A2, ATRX, C9orf72, CACNA1A, CFH, CFHR1, CFHR3, CHMP2B, CKAP2L, COL1A1, COL1A2, COMT, COX7B, EHMT1, FGFR1, FLCN, GP1BB, GRIN2A, GRN,
HCCS, HIRA, IARS2, JMJD1C, KCNQ2, KCNQ3, KRAS, L1CAM, L2HGDH, MAPT, MECP2, NDUFB11, NSDHL, OCRL, PLAT, PLEC, POLR1C, POLR1D, PRRT2, PSEN1, RAI1, RREB1, SCN1A, SCN2A, SCN8A,
SEC24C, SMARCA2, SQSTM1, STS, TARDBP, TBX1, TCF4, TCOF1, TMEM106B, TREM2, UBTF, UFD1, VCP
